Structure: embryonic prothoracic neuromere
Species: Drosophila melanogaster
Database: Alliance of Genome Resources curated wild-type expression
Description: Any embryonic neuromere (FBbt:00052717) that is part of some prothoracic segment (FBbt:00000017).
Identifier: FBbt:00001089
Parent terms: is a embryonic thoracic neuromere; is a prothoracic neuromere; part of embryonic prothoracic segment

Genes expressed here (1):
- Antp (Antennapedia): (dorsal closure stage, immunohistochemistry) PMID:16453732; (embryonic stage 17, immunohistochemistry) PMID:16453732; 5 more
